Organism: Homo sapiens
Source: ChEA3 tissue library, urinary
Content: genes co-expressed with the factor in samples of this tissue

Co-expressed genes (300):
ZNF221, ZNF711, ZNF227, RANBP17, AC005307.3, ZNF224, CCDC144BP, GPR151, ZFP30, DGKE, RIF1, ZNF155, TRMT11, ZNF45, ADGRV1, ZNF529, USP32P2, DOP1A, MACF1, TASOR2, USP45, ZNF780B, PTCD3, RFX6, MDN1,
UBE3D, ZNF780A, CEP350, FBXL21P, ZNF234, PHIP, DPY19L3, ADAMTS20, RBM22P4, HACE1, CPLANE1, VWDE, ZNF283, ZBTB37, RBM15, MMS22L, KLHL15, RANBP2, YTHDC2, RTTN, ZNF594, ZNF8-ERVK3-1, BRCA2, ZNF181, ZNF236,
PRPF39, RP11-313C15.2, CEP295, ZNF607, REV3L, DST, METTL3, MCM9, ZNF207, DUTP2, XPO4, TUBE1, CEP192, NR2C1, TRNT1, TAS2R15P, CREBZF, KNTC1, RP11-1152B5.1, RP11-288K12.1, VWC2L, BRIP1, GEN1, CEP83, FANCM,
LONRF2, FANCL, TBX18, FAM106A, RP11-673D15.9, ZNF225, ZNF546, EFL1P1, ZNF451, CCNT1, KIAA0586, GPATCH1, ZNF460, RP11-160A9.3, NUP155, MTMR7, ZNF507, ZNF461, EDRF1, RICTOR, SAT1, TAS2R64P, PRP4K, CHD1, ZDBF2,
ZNF544, TOGARAM1, THOC1, PDCD11, DDX55, TPP2, WDR33, AL133244.1, ICE2, ZNF284, PIAS2, ASCC3, MED12L, PUS7L, ZNF543, NOL4, MGA, TBC1D32, FBXO9, IRS4, TAS2R14, ICA1L, NAA25, BTAF1, ALMS1,
SPTBN1, THADA, TAS2R63P, ZNF573, ZNF567, SACS, LINS1, FAM184A, SENP6, HELZ, NUP58, SMCHD1, ZNF235, APC, HELLS, HAUS1P3, ZNF527, WDR7, ZNF772, CTC-571O20.1, RP11-210N13.1, ZNF223, ZNF500, NHLRC2, FAM185A,
SRSF10, MCOLN3, RLIM, RP11-673D15.8, TAS2R43, LRP1B, TCERG1, URI1, FAM135A, BIRC6, YAF2, SLC2A3P4, EIF4A1, TMEM161B, ZNF81, RP11-178C3.6, SMG1P3, DICER1, GPR135, FAT3, RP11-486G15.1, NAA16, RBM39, POLR3E, SHPRH,
PANK3, CACNB4, PCDH7, ZNF260, GPR137C, CHRNG, ATG2B, KDM5A, TADA2A, MON2, IBTK, TENT2, TAS2R46, SYNE2, ALG10B, CTC-471F3.5, ANKRD36C, MRPS30, ZNF485, SREK1, CCDC150, RP11-478B11.2, ATP7B, MPHOSPH9, ZNF790,
ZNF121, DNM1P47, ASPM, FANCD2, SCAND3P1, OR10AD1, SFMBT2, RP11-86K22.1, RELCH, MTX3, ZNF420, ANKRD36, ZNF736, LRRTM4, TAS2R19, EPHA7, TAS2R30, PIK3C3, DDX3X, ZNF37BP, CEP85L, ANAPC5, CCDC142, FANCB, ZNF180,
SLF1, SYCP2L, PTCD2, GPR22, PRKDC, RAD51B, METTL25, AP3B2, LEMD3, PHF3, ANKRD36B, GTF2H2, PGAP1, EME2, BCAS3, ETNK1, G2E3, ZBTB40, RP11-491H9.3, LRRC37A2, AFG2A, MTCO1P5, VPS13A, ZSCAN12, RP11-491H9.4,
NIP7P3, RPS15AP11, CSPG4P12, NRXN3, FRA10AC1, CLASP2, TASP1, PARP8, FZD3, ZNF678, PHF20L1, REV1, NDUFB11P1, ANKRD26, ATAD5, BPTF, ZSCAN23, NSFP1, INTS6L, RNGTT, ANAPC1, ZNF8, PHLPP1, TAS2R13, LIG3,
ZBTB24, NOX5, CEP57L1, AKT2, ARL17A, STXBP4, ZNF624, FIRRM, ADAMTS17, RNF217, METTL8, PARPBP, ZNF407, ZDHHC17, CTD-2369P2.10, TAS2R50, UBR1, ZNF85, DYM, ZNF230, GTF3C3, SACK1A, SRSF1, KNL1, TARBP1

Transcription factor: ZNF226 (zinc finger protein 226)
